Organism: Homo sapiens
Source: Enrichr library HuBMAP ASCTplusB augmented 2022
Set type: marker genes of a cell type
Resource: https://hubmapconsortium.github.io/ccf-asct-reporter/

Genes (104):
- MYOM3 (myomesin 3)
- R3HDM1 (R3H domain containing 1)
- SH2D3A (SH2 domain containing 3A)
- CCDC125 (coiled-coil domain containing 125)
- AKR1B15 (aldo-keto reductase family 1 member B15)
- WDPCP (WD repeat containing planar cell polarity effector)
- SPTLC3 (serine palmitoyltransferase long chain base subunit 3)
- VPS13D (vacuolar protein sorting 13 homolog D)
- KYNU (kynureninase)
- MAST3 (microtubule associated serine/threonine kinase 3)
- SULF1 (sulfatase 1)
- FAM131A (family with sequence similarity 131 member A)
- MCTP2 (multiple C2 and transmembrane domain containing 2)
- SIGLEC15 (sialic acid binding Ig like lectin 15)
- TCAF2 (TRPM8 channel associated factor 2)
- WDR7 (WD repeat domain 7)
- PIK3R1 (phosphoinositide-3-kinase regulatory subunit 1)
- MAN1C1 (mannosidase alpha class 1C member 1)
- PLEKHM3 (pleckstrin homology domain containing M3)
- ATXN3 (ataxin 3)
- TVP23C (trans-golgi network vesicle protein 23 homolog C)
- NAGPA (N-acetylglucosamine-1-phosphodiester alpha-N-acetylglucosaminidase)
- MAST4 (microtubule associated serine/threonine kinase family member 4)
- GADL1 (GAD like acidic amino acid decarboxylase 1)
- SLFN12L (schlafen family member 12 like)
- C4BPB (complement component 4 binding protein beta)
- TTC7B (tetratricopeptide repeat domain 7B)
- FAXDC2 (fatty acid hydroxylase domain containing 2)
- LOC100128497 (mitotic spindle assembly checkpoint protein MAD2A-like)
- VILL (villin like)
- CCDC122 (coiled-coil domain containing 122)
- BCAS3 (BCAS3 microtubule associated cell migration factor)
- PRDM2 (PR/SET domain 2)
- HLA-L (major histocompatibility complex, class I, L (pseudogene))
- TK2 (thymidine kinase 2)
- SIRPA (signal regulatory protein alpha)
- SOD2 (superoxide dismutase 2)
- TANGO2 (transport and golgi organization 2 homolog)
- TECPR2 (tectonin beta-propeller repeat containing 2)
- GSTM2 (glutathione S-transferase mu 2)
- TFPI (tissue factor pathway inhibitor)
- TRPV3 (transient receptor potential cation channel subfamily V member 3)
- TRABD2A (TraB domain containing 2A)
- STARD13 (StAR related lipid transfer domain containing 13)
- DENND2C (DENN domain containing 2C)
- FAM13A (family with sequence similarity 13 member A)
- MRTFB (myocardin related transcription factor B)
- FMO5 (flavin containing dimethylaniline monoxygenase 5)
- SLC38A6 (solute carrier family 38 member 6)
- ANKDD1A (ankyrin repeat and death domain containing 1A)
- AAK1 (AP2 associated kinase 1)
- ITK (IL2 inducible T cell kinase)
- NIPAL2 (NIPA like domain containing 2)
- CLN5 (CLN5 lysosomal BMP synthase)
- RGL1 (ral guanine nucleotide dissociation stimulator like 1)
- GTF2IP7 (general transcription factor IIi pseudogene 7)
- SFXN5 (sideroflexin 5)
- DNAH1 (dynein axonemal heavy chain 1)
- ODF2L (outer dense fiber of sperm tails 2 like)
- CFAP69 (cilia and flagella associated protein 69)
- CFLAR (CASP8 and FADD like apoptosis regulator)
- OSBPL1A (oxysterol binding protein like 1A)
- RAPGEF3 (Rap guanine nucleotide exchange factor 3)
- INO80C (INO80 complex subunit C)
- ANKRD42 (ankyrin repeat domain 42)
- DGLUCY (D-glutamate cyclase)
- HELB (DNA helicase B)
- EREG (epiregulin)
- FAR2 (fatty acyl-CoA reductase 2)
- LCLAT1 (lysocardiolipin acyltransferase 1)
- ATP9B (ATPase phospholipid transporting 9B)
- ANKRD24 (ankyrin repeat domain 24)
- HHIPL1 (HHIP like 1)
- IKZF3 (IKAROS family zinc finger 3)
- HERC6 (HECT and RLD domain containing E3 ubiquitin protein ligase family member 6)
- CCDC149 (coiled-coil domain containing 149)
- RAPGEF2 (Rap guanine nucleotide exchange factor 2)
- DNAAF9 (dynein axonemal assembly factor 9)
- CYB5R4 (cytochrome b5 reductase 4)
- DDHD1 (DDHD domain containing 1)
- HYKK (hydroxylysine kinase)
- TNIP3 (TNFAIP3 interacting protein 3)
- STK3 (serine/threonine kinase 3)
- REL (REL proto-oncogene, NF-kB subunit)
- STEAP4 (STEAP4 metalloreductase)
- SEC16B (SEC16 homolog B, endoplasmic reticulum export factor)
- LARGE1 (LARGE xylosyl- and glucuronyltransferase 1)
- BCL2L2 (BCL2 like 2)
- PAPLN (papilin, proteoglycan like sulfated glycoprotein)
- LY9 (lymphocyte antigen 9)
- CA5B (carbonic anhydrase 5B)
- SATB2 (SATB homeobox 2)
- QTMAN (queuosine-tRNA mannosyltransferase)
- C1orf216 (chromosome 1 open reading frame 216)
- INKA2 (inka box actin regulator 2)
- TLN2 (talin 2)
- SMAD2 (SMAD family member 2)
- TBC1D32 (TBC1 domain family member 32)
- TSPAN10 (tetraspanin 10)
- ALPK1 (alpha kinase 1)
- NAPEPLD (N-acyl phosphatidylethanolamine phospholipase D)
- PDE4DIP (phosphodiesterase 4D interacting protein)
- ABR (ABR activator of RhoGEF and GTPase)
- NT5DC3 (5'-nucleotidase domain containing 3)

Set: Exc L5-6 FEZF2 FILIP1L - Brain
